Organism: Homo sapiens
Source: Probes & Drugs

Targets (5):
- AMPC: biochemical pActivity 6.1
- CAPN1 (calpain 1): biochemical pActivity 7.4
- CAPN9 (calpain 9): biochemical pActivity 4.45
- CTSB (cathepsin B): inhibitor; covalent; biochemical pActivity 8.47
- MAPK1 (mitogen-activated protein kinase 1): biochemical pActivity 4.5

Compound: E-64C
